Transcription factor: TEAD1 (TEA domain transcription factor 1)
Species: Homo sapiens
Database: TransmiR v3, literature

Activated microRNAs (3):
- hsa-mir-93: PMID 27797825
- hsa-mir-25: PMID 27797825
- hsa-mir-106b: PMID 27797825
